Gene list: DBP human tf ARCHS4 coexpression
Species: Homo sapiens
Database: Enrichr library ARCHS4 TFs Coexp
Set type: genes whose expression correlates most with the named gene across public RNA-seq samples
Resource: http://amp.pharm.mssm.edu/archs4

Genes (299):
ABC7-42418200C9.1, ABCB5, AC004980.7, AC006509.7, AC008686.1, AC067940.1, ACOT11, ADCY9, AFMID, AGO3, AJM1, ALG14, ANKLE2, ANKRD9, AP1M1, AP4S1, ARHGEF4, ATAD3B, ATAD3C, BCDIN3D, BLTP3A, BMPR1A, BPIFA4P, BPNT1, BTBD7P1,
BTN3A2, C12orf57, C15orf40, C19orf48P, C19orf81, C2orf81, C4orf36, C5AR2, CA5A, CACNA1A, CCDC142, CDC5L, CDKL1, CH17-270A2.2, CHST12, CHST5, CICP27, CLK3, CLUHP3, CNNM2, COG8, COL25A1, COQ4, COX7C, CSKMT,
CTB-60B18.10, CTC1, CTD-2062F14.2, CTD-2521M24.4, DACT3, DKC1, DMAC2L, DNAH17, DNASE1, DNHD1, DPP6, DRAXIN, EEF1A1P13, EEF1A1P5, EIF4A1, EIF4A2, EML2, EMX2, ENKD1, EXOSC6, FAM124A, FAM221A, FASTKD4, FEM1A, FLVCR1,
FSD2, GBP1P1, GCM1, GEMIN6, GLP2R, GLRX5, GNL3, GPR35, GTF2IRD2, H2AC11, H2AC19, H2AC20, H2AC21, H2AC25, H2BC15, H2BC18, H2BC26, H2BC27P, H3-7, H3C13, H3C14, H3C15, H3C6, H4C14, H4C15,
H4C16, H4C5, HEMK1, HEPACAM, HES7, HNRNPA1P54, HS3ST1, IBA57, IL6STP1, ING5, INPP5B, KCNJ15, KCNJ2, KCNJ3, KCNK15, KIAA0586, KLLN, LEKR1, LINC02210, LINC03040, LIPH, LPIN3, LRRC37A, LRRC69, LYPD4,
MAGED4, MAMDC4, MAPKAPK5, MARVELD2, MC1R, MED22, METTL21A, METTL2B, MIGA1, MKRN9P, MMACHC, MOCOS, MORN1, MPI, MPLKIP, MS4A2, MTCO1P22, MTHFD2P1, MYO19, MYO3B, MZF1, NDUFS7, NDUFV3, NEK8, NIFKP4,
NOL9, NOP56, NOP58, NPFFR1, NR5A2, NTN3, P2RX5-TAX1BP3, PCDHB1, PCID2, PCNX2, PCSK6, PDGFA, PEX26, PGBD4, PHB2, PIAS2, PLAG1, PMS2P2, PMS2P4, PMS2P7, POLR2J3, POU2F3, PRODH, PTGIR, PUS1,
RAB12, RABGGTB, RAD52, RANBP1, RASEF, RBM14-RBM4, RBM15, RBMX, RDH13, RHD, RILPL1, RMND5B, RNF150, RNF207, RNY4P13, RP1-34B20.21, RP1-34L19.1, RP11-113I24.1, RP11-1259L22.2, RP11-333E13.4, RP11-354K4.1, RPL23A, RPS2P45, RPS3AP46, RPS6KA5,
RPS8, RPSAP48, RSRC1, RTL1, SACK1A, SAMD12, SAXO1, SCAND2P, SCUBE2, SENP2, SENP3-EIF4A1, SFI1, SFXN2, SHOX, SIK1, SLC25A16, SLC25A45, SLC25A48, SLC35E3, SLC60A2P1, SLC9A4, SLITRK5, SMG1P4, SNHG32, SNHG33,
SNX22, SPIRE2, SPRYD4, SSR4P1, ST3GAL2, ST8SIA1, STK33, SULT1A1, SUZ12P1, SYAP1, SYT12, TAF1D, TATDN2P3, TEKTIP1, TENT5B, TFAP4, TIGD5, TIMM50, TMC5, TMEM107, TMEM120B, TMEM192, TMEM266, TNFSF13B, TRIM41,
TRIM71, TRIM72, TSLIG3C, TTI2, U91328.2, UBAP2, UBTFL11, USF1, USP27X, USP8, UST, VDAC1P8, VRK3, WBP1, WDR74, XPNPEP3, YIPF4, YY1AP1, ZBTB25, ZBTB8A, ZBTB8B, ZNF26, ZNF273, ZNF320, ZNF324B,
ZNF333, ZNF347, ZNF354B, ZNF383, ZNF414, ZNF483, ZNF500, ZNF506, ZNF546, ZNF557, ZNF638, ZNF639, ZNF665, ZNF687, ZNF688, ZNF70, ZNF747, ZNF75A, ZNF793, ZNF8, ZNF850, ZNF891, ZSWIM1, ZYG11A
